Disease: ectodermal dysplasia and immunodeficiency 2
Species: Drosophila melanogaster
Database: Alliance of Genome Resources disease annotations
Description: An ectodermal dysplasia and immunodeficiency that is characterized by variable features of ectodermal dysplasia (e.g., hypo/anhidrosis, sparse hair, tooth anomalies) and various immunologic and infectious phenotypes of differing severity and that has material basis in heterozygous mutation in the NFKBIA gene on chromosome 14q13.
Identifier: DOID:0081079
Synonyms: anhidrotic ectodermal dysplasia with immunodeficiency 2; anhidrotic ectodermal dysplasia with T-cell immunodeficiency, autosomal dominant; EDAID2; hypohidrotic ectodermal dysplasia with immunodeficiency 2; NFKBIA-RELATED DISORDER
Parent terms: is a autosomal dominant disease; is a ectodermal dysplasia and immune deficiency
Evidence codes: IEA electronic annotation

Associated genes (1):
- cact (cactus): implicated via orthology, IEA based on NFKBIA (Hsa)
